Organism: Rattus norvegicus
Source: miEAA, GO Annotations indirect mature

microRNAs (1):
- rno-miR-129-5p

microRNA set: cell dedifferentiation (GO:0043697)
